cellular response to glucocorticoid stimulus
Homo sapiens, Harmonizome dataset GO Biological Process Annotations

Any process that results in a change in state or activity of a cell (in terms of movement, secretion, enzyme production, gene expression, etc.) as a result of a glucocorticoid stimulus. Glucocorticoids are hormonal C21 corticosteroids synthesized from cholesterol with the ability to bind with the cortisol receptor and trigger similar effects. Glucocorticoids act primarily on carbohydrate and protein metabolism, and have anti-inflammatory effects. (Gene Ontology, GO_0071385)

Link: http://amigo.geneontology.org/amigo/term/GO:0071385
Set type: biological process
Association: gene-biological process associations from curated gene annotations
Measurement: association by literature curation

Genes (37):
STAR, UCN2, UBE2L3, ASS1, HEY1, FBXO32, EDN1, EGFR, ADCYAP1, AQP1, CASP9, STC1, ISL1, SSTR2, ANXA1, REST, ACVR1, KLF9, TGFB1, CRH, SERPINF1, TFAP4, AGTR2, SMYD3, SSTR4,
FLT3, TRIM63, SSTR5, FECH, MYOD1, PLAT, CCL2, MSTN, UGT1A1, SSTR3, ARG1, IL6
